Organism: Mus musculus
Source: miEAA, GO Annotations indirect mature

microRNAs (172):
mmu-miR-204-5p, mmu-miR-615-5p, mmu-miR-92a-3p, mmu-miR-29a-3p, mmu-miR-380-3p, mmu-miR-196b-5p, mmu-miR-8118, mmu-miR-105, mmu-miR-145b, mmu-miR-146a-3p, mmu-miR-686, mmu-miR-503-3p, mmu-miR-10b-5p, mmu-miR-1192, mmu-miR-653-5p, mmu-miR-466k, mmu-miR-425-5p, mmu-miR-142a-5p, mmu-miR-122-5p, mmu-miR-146a-5p, mmu-miR-133a-5p, mmu-miR-106b-5p, mmu-miR-378a-3p, mmu-miR-712-5p, mmu-miR-16-1-3p,
mmu-miR-669c-3p, mmu-miR-297a-5p, mmu-miR-466i-5p, mmu-miR-451a, mmu-miR-302a-3p, mmu-miR-145a-5p, mmu-miR-541-5p, mmu-miR-466d-5p, mmu-miR-3059-5p, mmu-miR-1a-3p, mmu-miR-200a-3p, mmu-miR-466m-3p, mmu-miR-344e-3p, mmu-miR-3110-5p, mmu-miR-181c-5p, mmu-let-7b-5p, mmu-miR-129-1-3p, mmu-miR-290a-5p, mmu-miR-673-5p, mmu-miR-144-3p, mmu-miR-5113, mmu-miR-466o-3p, mmu-miR-136-5p, mmu-miR-10a-5p, mmu-miR-141-3p,
mmu-miR-3082-5p, mmu-miR-200c-3p, mmu-miR-29b-3p, mmu-miR-106a-5p, mmu-miR-362-3p, mmu-miR-3085-3p, mmu-miR-324-3p, mmu-miR-543-3p, mmu-miR-24-3p, mmu-miR-181b-5p, mmu-miR-539-3p, mmu-miR-34c-5p, mmu-miR-1894-5p, mmu-miR-370-3p, mmu-miR-3095-3p, mmu-miR-3057-3p, mmu-miR-1b-5p, mmu-miR-466l-5p, mmu-miR-23a-3p, mmu-miR-369-3p, mmu-miR-384-3p, mmu-miR-210-3p, mmu-miR-302d-3p, mmu-miR-140-5p, mmu-miR-125b-5p,
mmu-miR-450b-3p, mmu-miR-758-3p, mmu-miR-17-5p, mmu-miR-298-5p, mmu-miR-16-5p, mmu-miR-146b-5p, mmu-miR-709, mmu-miR-129-5p, mmu-miR-20b-5p, mmu-miR-499-5p, mmu-miR-377-3p, mmu-miR-15a-5p, mmu-miR-3090-3p, mmu-miR-1195, mmu-miR-5135, mmu-miR-3089-5p, mmu-miR-5127, mmu-miR-27b-3p, mmu-miR-223-3p, mmu-miR-3069-3p, mmu-miR-381-3p, mmu-miR-26a-5p, mmu-miR-3087-3p, mmu-miR-7b-5p, mmu-miR-126a-3p,
mmu-miR-34a-3p, mmu-miR-291a-3p, mmu-miR-153-3p, mmu-miR-183-5p, mmu-miR-149-5p, mmu-miR-3100-5p, mmu-miR-294-3p, mmu-miR-20a-5p, mmu-miR-34b-5p, mmu-miR-3470a, mmu-miR-107-3p, mmu-miR-672-3p, mmu-miR-344d-3p, mmu-miR-181d-5p, mmu-miR-27a-3p, mmu-miR-878-5p, mmu-miR-199a-5p, mmu-miR-3064-5p, mmu-miR-544-5p, mmu-miR-7212-3p, mmu-miR-301b-3p, mmu-miR-374b-5p, mmu-miR-101b-3p, mmu-miR-1199-5p, mmu-miR-5101,
mmu-miR-363-3p, mmu-miR-410-3p, mmu-miR-181a-5p, mmu-miR-200b-3p, mmu-miR-21a-5p, mmu-miR-9-5p, mmu-miR-467f, mmu-miR-335-3p, mmu-miR-129-2-3p, mmu-miR-466i-3p, mmu-miR-466q, mmu-miR-124-5p, mmu-miR-466f-3p, mmu-miR-34a-5p, mmu-miR-101a-3p, mmu-miR-138-5p, mmu-miR-137-3p, mmu-miR-495-3p, mmu-miR-19b-3p, mmu-miR-340-5p, mmu-miR-327, mmu-miR-93-5p, mmu-miR-295-3p, mmu-miR-17-3p, mmu-miR-503-5p,
mmu-miR-154-5p, mmu-let-7e-5p, mmu-miR-2136, mmu-miR-19a-3p, mmu-miR-125b-1-3p, mmu-miR-292a-5p, mmu-miR-3473c, mmu-miR-31-5p, mmu-miR-139-5p, mmu-miR-684, mmu-miR-182-5p, mmu-miR-196a-5p, mmu-miR-150-5p, mmu-miR-130a-3p, mmu-miR-329-3p, mmu-miR-5125, mmu-miR-302b-3p, mmu-miR-497a-5p, mmu-miR-1953, mmu-miR-466l-3p, mmu-miR-23b-3p, mmu-miR-669e-5p

microRNA set: outflow tract morphogenesis (GO:0003151)
